Organism: Homo sapiens
Source: miEAA, NPInter mature

microRNAs (1):
- hsa-miR-106a-3p

microRNA set: LOC645166
